Organism: Mus musculus
Source: Alliance of Genome Resources curated wild-type expression (part 1 of 9)
Aspect: anatomical structure
Further genes annotated only to more specific terms: 3176

Genes expressed here (3842):
- 1700128F08Rik: (TS27, RNA in situ) PMID:16033648; (TS21, RNA in situ) PMID:16033648
- 1810015C11Rik (RIKEN cDNA 1810015C11 gene): (TS19, RNA in situ) PMID:16602821; (TS23, RNA in situ) PMID:16602821
- 2010015M23Rik: (TS27, RNA in situ) PMID:16033648; (TS21, RNA in situ) PMID:16033648
- 2410002F23Rik: (TS23, RNA in situ) PMID:16602821; (TS19, RNA in situ) PMID:16602821
- 4833439L19Rik: (TS19, RNA in situ) PMID:16602821; (TS23, RNA in situ) PMID:16602821
- 4921533I20Rik: (TS21, RNA in situ) PMID:16033648
- 4930507D05Rik: (TS19, RNA in situ) PMID:16602821; (TS23, RNA in situ) PMID:16602821
- 4930555G01Rik: (TS23, RNA in situ) PMID:21267068
- 9130024F11Rik: (TS22, RNA in situ) PMID:14681479
- 9330169B04Rik: (TS23, RNA in situ) PMID:21267068
- 9630010G10Rik: (TS23, RNA in situ) PMID:16602821; (TS19, RNA in situ) PMID:16602821
- A1cf: (TS21, RNA in situ) PMID:16033648; (TS27, RNA in situ) PMID:16033648
- A230006K03Rik: (TS28, RT-PCR) PMID:16404148
- A330009N23Rik: (TS19, RNA in situ) PMID:16602821; (TS23, RNA in situ) PMID:16602821
- A330076H08Rik (RIKEN cDNA A330076H08 gene): (TS23, RNA in situ) PMID:16602821
- Aacs: (TS22, RNA in situ) PMID:14681479
- Aadac: (TS22, RNA in situ) PMID:14681479
- Aass: (TS22, RNA in situ) PMID:14681479
- Aatf: (TS19, RNA in situ) PMID:11071758; (TS19, RNA in situ) PMID:16602821; 3 more
- AB041806: (TS23, RNA in situ) PMID:16602821; (TS19, RNA in situ) PMID:16602821
- Abat: (TS22, RNA in situ) PMID:14681479
- Abca1: (TS22, RNA in situ) PMID:14681479
- Abca2: (TS21, RT-PCR) PMID:22860215
- Abcb1a (ATP-binding cassette, sub-family B member 1A): (TS23, RNA in situ) PMID:16602821; (TS19, RNA in situ) PMID:16602821
- Abcb6 (ATP-binding cassette, sub-family B member 6): (TS23, RNA in situ) PMID:16602821; (TS19, RNA in situ) PMID:16602821
- Abcb7: (TS23, RNA in situ) PMID:16602821; (TS19, RNA in situ) PMID:16602821
- Abcb8: (TS19, RNA in situ) PMID:16602821
- Abcb9: (TS22, RNA in situ) PMID:14681479
- Abcc4: (TS22, RNA in situ) PMID:14681479
- Abcc5: (TS22, RNA in situ) PMID:14681479; (TS23, RNA in situ) PMID:21267068
- Abcc9: (TS22, RNA in situ) PMID:14681479
- Abcd2: (TS22, RNA in situ) PMID:14681479
- Abcd3: (TS22, RNA in situ) PMID:14681479
- Abcf2: (TS22, RNA in situ) PMID:14681479
- Abcg1: (TS22, RNA in situ) PMID:14681479; (TS19, RNA in situ) PMID:15319426
- Abcg4: (TS23, RNA in situ) PMID:21267068; (TS22, RNA in situ) PMID:14681479
- Abhd4: (TS19, RNA in situ) PMID:16602821; (TS23, RNA in situ) PMID:16602821
- Abhd5: (TS23, RNA in situ) PMID:16602821; (TS19, RNA in situ) PMID:16602821
- Abl1: (TS17, immunohistochemistry) PMID:9883720
- Abl2: (TS17, immunohistochemistry) PMID:9883720
- Ablim3: (TS23, RNA in situ) PMID:21267068
- Abr: (TS19, RNA in situ) PMID:16602821; (TS23, RNA in situ) PMID:16602821
- Abracl: (TS22, RNA in situ) PMID:14681479
- Abt1: (TS22, RNA in situ) PMID:14681479
- Abtb2: (TS21, RNA in situ) PMID:15618518
- Acaa2: (TS22, RNA in situ) PMID:14681479
- Acaca: (TS22, RNA in situ) PMID:14681479
- Acad11: (TS23, RNA in situ) PMID:16602821; (TS19, RNA in situ) PMID:16602821
- Acad8: (TS22, RNA in situ) PMID:14681479
- Acad9: (TS22, RNA in situ) PMID:14681479
- Acadl: (TS22, RNA in situ) PMID:14681479
- Acadm: (TS22, RNA in situ) PMID:14681479; (TS19, RNA in situ) PMID:16602821; 1 more
- Acadsb: (TS22, RNA in situ) PMID:14681479
- Acadvl: (TS22, RNA in situ) PMID:14681479
- Acat2: (TS22, RNA in situ) PMID:14681479
- Ache: (TS22, RNA in situ) PMID:14681479
- Acin1: (TS27, RNA in situ) PMID:16033648; (TS21, RNA in situ) PMID:16033648
- Ackr1: (TS23, RNA in situ) PMID:16602821; (TS19, RNA in situ) PMID:16602821; 1 more
- Ackr2: (TS19, RNA in situ) PMID:16602821; (TS23, RNA in situ) PMID:16602821
- Ackr3: (TS17, RNA in situ) PMID:21246655; (TS23, RNA in situ) PMID:16602821; 1 more
- Ackr4: (TS19, RNA in situ) PMID:16602821; (TS23, RNA in situ) PMID:16602821
- Ackr5: (TS19, RNA in situ) PMID:16602821; (TS23, RNA in situ) PMID:16602821
- Acly: (TS22, RNA in situ) PMID:14681479
- Aco1: (TS22, RNA in situ) PMID:14681479
- Aco2 (aconitase 2, mitochondrial): (TS22, RNA in situ) PMID:14681479; (TS23, RNA in situ) PMID:16602821; 1 more
- Acot1: (TS22, RNA in situ) PMID:14681479
- Acot2: (TS22, RNA in situ) PMID:14681479
- Acot3: (TS22, RNA in situ) PMID:14681479
- Acot7: (TS22, RNA in situ) PMID:14681479; (TS23, RNA in situ) PMID:16602821; 1 more
- Acox1: (TS22, RNA in situ) PMID:14681479
- Acp1: (TS19, RNA in situ) PMID:16602821; (TS23, RNA in situ) PMID:16602821
- Acp2 (acid phosphatase 2, lysosomal): (TS19, RNA in situ) PMID:16602821; (TS23, RNA in situ) PMID:16602821; 1 more
- Acsbg1: (TS23, RNA in situ) PMID:16602821; (TS19, RNA in situ) PMID:16602821; 1 more
- Acsl1: (TS22, RNA in situ) PMID:14681479
- Acsl3 (acyl-CoA synthetase long-chain family member 3): (TS22, RNA in situ) PMID:14681479
- Acsl4: (TS21, immunohistochemistry) PMID:10675551; (TS22, RNA in situ) PMID:14681479; 1 more
- Acsl5: (TS22, RNA in situ) PMID:14681479
- Acsl6: (TS23, RNA in situ) PMID:21267068; (TS22, RNA in situ) PMID:14681479
- Acss1 (acyl-CoA synthetase short-chain family member 1): (TS22, RNA in situ) PMID:14681479
- Acss2: (TS22, RNA in situ) PMID:14681479
- Actc1: (TS22, RNA in situ) PMID:14681479; (TS23, RNA in situ) PMID:16602821; 1 more
- Actg1: (TS23, RNA in situ) PMID:16602821; (TS19, RNA in situ) PMID:16602821
- Actl6a: (TS19, RNA in situ) PMID:16602821; (TS23, RNA in situ) PMID:16602821
- Actr10: (TS22, RNA in situ) PMID:14681479
- Acvr1: (TS23, RNA in situ) PMID:16602821; (TS19, RNA in situ) PMID:16602821
- Acvr1b: (TS19, RNA in situ) PMID:16602821; (TS23, RNA in situ) PMID:16602821
- Acvr2a: (TS23, RNA in situ) PMID:16602821
- Acvr2b: (TS19, RNA in situ) PMID:16602821; (TS23, RNA in situ) PMID:16602821
- Acvrl1: (TS19, RNA in situ) PMID:16602821; (TS23, RNA in situ) PMID:16602821
- Adad2: (TS21, RNA in situ) PMID:16033648
- Adam11: (TS19, RNA in situ) PMID:16602821; (TS23, RNA in situ) PMID:16602821
- Adam5: (TS21, RNA in situ) PMID:16033648
- Adamts1: (TS22, RNA in situ) PMID:14681479
- Adamts5: (TS22, RNA in situ) PMID:12466854; (TS22, RNA in situ) PMID:14681479
- Adap2: (TS17, RNA in situ) PMID:24711647
- Adar (adenosine deaminase, RNA-specific): (TS22, RNA in situ) PMID:14681479; (TS23, RNA in situ) PMID:16602821; 3 more
- Adarb1 (adenosine deaminase, RNA-specific, B1): (TS23, RNA in situ) PMID:16602821; (TS19, RNA in situ) PMID:16602821
- Adarb2: (TS22, RNA in situ) PMID:14681479; (TS21, RNA in situ) PMID:16033648
- Adat1: (TS22, RNA in situ) PMID:14681479
- Adcy1 (adenylate cyclase 1): (TS22, RNA in situ) PMID:14681479
- Adcy2: (TS22, RNA in situ) PMID:14681479; (TS19, RNA in situ) PMID:16602821; 1 more
- Adcy3 (adenylate cyclase 3): (TS22, RNA in situ) PMID:14681479
- Adcy4: (TS22, RNA in situ) PMID:14681479
- Adcy5: (TS22, RNA in situ) PMID:14681479
- Adcy6 (adenylate cyclase 6): (TS19, RNA in situ) PMID:16602821; (TS22, RNA in situ) PMID:14681479; 1 more
- Adcy7: (TS22, RNA in situ) PMID:14681479
- Adcy8: (TS21, RNA in situ) PMID:15844169; (TS23, RNA in situ) PMID:15844169; 1 more
- Adcy9: (TS22, RNA in situ) PMID:14681479
- Adcyap1: (TS21, RNA in situ) PMID:11807023; (TS17, RNA in situ) PMID:9689127; 3 more
- Adcyap1r1: (TS19, RNA in situ) PMID:9729410; (TS19, RNA in situ) PMID:8892388; 5 more
- Adgra3: (TS17, RNA in situ) PMID:18848646
- Adgrl1 (adhesion G protein-coupled receptor L1): (TS19, RNA in situ) PMID:16602821; (TS23, RNA in situ) PMID:16602821
- Adh5: (TS22, RNA in situ) PMID:14681479
- Adhfe1: (TS22, RNA in situ) PMID:14681479
- Adk: (TS22, RNA in situ) PMID:14681479
- Adnp: (TS23, RNA in situ) PMID:16602821; (TS19, RNA in situ) PMID:16602821
- Adora2a: (TS23, RNA in situ) PMID:16602821; (TS19, RNA in situ) PMID:16602821
- Adora2b: (TS19, RNA in situ) PMID:16602821; (TS23, RNA in situ) PMID:16602821
- Adra1b: (TS23, RNA in situ) PMID:16602821; (TS19, RNA in situ) PMID:16602821
- Adra2a: (TS19, RNA in situ) PMID:22266179; (TS19, RNA in situ) PMID:16602821; 1 more
- Adra2b: (TS19, RNA in situ) PMID:16602821; (TS23, RNA in situ) PMID:16602821
- Adra2c: (TS23, RNA in situ) PMID:16602821; (TS19, RNA in situ) PMID:16602821
- Adrb2: (TS19, RNA in situ) PMID:16602821; (TS23, RNA in situ) PMID:16602821
- Adrb3: (TS23, RNA in situ) PMID:16602821; (TS19, RNA in situ) PMID:16602821
- Adsl: (TS19, RNA in situ) PMID:16602821; (TS22, RNA in situ) PMID:14681479; 1 more
- Aebp1 (AE binding protein 1): (TS19, RNA in situ) PMID:20059953
- Aff2: (TS23, RNA in situ) PMID:16602821; (TS19, RNA in situ) PMID:16602821; 1 more
- Aff3: (TS22, RNA in situ) PMID:14681479; (TS19, RNA in situ) PMID:16602821; 2 more
- Aff4 (AF4/FMR2 family, member 4): (TS22, RNA in situ) PMID:14681479
- Afg3l2: (TS21, RNA in situ) PMID:16033648
- Agap1: (TS19, RNA in situ) PMID:16602821; (TS23, RNA in situ) PMID:16602821
- Agbl1: (TS23, RNA in situ) PMID:16602821; (TS19, RNA in situ) PMID:16602821
- Aggf1: (TS27, RNA in situ) PMID:16033648; (TS21, RNA in situ) PMID:16033648
- Agk: (TS22, RNA in situ) PMID:14681479
- Agl: (TS22, RNA in situ) PMID:14681479
- Ago2: (TS21, RNA in situ) PMID:16033648; (TS27, RNA in situ) PMID:16033648
- Ago3: (TS21, RNA in situ) PMID:16033648; (TS27, RNA in situ) PMID:16033648
- Ago4: (TS27, RNA in situ) PMID:16033648; (TS21, RNA in situ) PMID:16033648
- Agpat2: (TS22, RNA in situ) PMID:14681479
- Agpat3: (TS22, RNA in situ) PMID:14681479
- Agpat5: (TS22, RNA in situ) PMID:14681479
- Agps: (TS22, RNA in situ) PMID:14681479
- Agrn: (TS26, RNA in situ) PMID:11018052
- Agt: (TS23, RNA in situ) PMID:16602821
- Agtpbp1: (TS23, RNA in situ) PMID:16602821; (TS19, RNA in situ) PMID:16602821
- Agtr1a: (TS23, RNA in situ) PMID:16602821; (TS19, RNA in situ) PMID:16602821
- Agtr2: (TS23, RNA in situ) PMID:16602821
- Ahctf1: (TS23, RNA in situ) PMID:16602821; (TS19, RNA in situ) PMID:16602821
- Ahcy: (TS22, RNA in situ) PMID:14681479
- Ahcyl2: (TS22, RNA in situ) PMID:14681479
- AI593442: (TS22, RNA in situ) PMID:14681479
- AI606473: (TS22, RNA in situ) PMID:14681479
- Aifm2 (apoptosis-inducing factor, mitochondrion-associated 2): (TS19, RNA in situ) PMID:16602821; (TS23, RNA in situ) PMID:16602821
- Aimp1: (TS22, RNA in situ) PMID:10878614
- Aip: (TS27, RNA in situ) PMID:15618518; (TS21, RNA in situ) PMID:15618518
- Aire: (TS22, RNA in situ) PMID:12466854
- Ak2 (adenylate kinase 2): (TS22, RNA in situ) PMID:14681479
- Ak3: (TS22, RNA in situ) PMID:14681479
- Ak4: (TS23, RNA in situ) PMID:16602821; (TS19, RNA in situ) PMID:16602821; 1 more
- Akap1: (TS27, RNA in situ) PMID:16033648; (TS21, RNA in situ) PMID:16033648
- Akap10: (TS19, RNA in situ) PMID:16602821; (TS23, RNA in situ) PMID:16602821
- Akap11: (TS23, RNA in situ) PMID:21267068
- Akap12: (TS19, RNA in situ) PMID:16602821; (TS23, RNA in situ) PMID:16602821
- Akap6: (TS19, RNA in situ) PMID:16602821; (TS23, RNA in situ) PMID:16602821
- Akap8: (TS22, RNA in situ) PMID:14681479; (TS19, RNA in situ) PMID:16602821; 1 more
- Akap8l: (TS23, RNA in situ) PMID:16602821; (TS19, RNA in situ) PMID:16602821
- Akap9: (TS23, RNA in situ) PMID:16602821; (TS19, RNA in situ) PMID:16602821
- Akna (AT-hook transcription factor): (TS19, RNA in situ) PMID:16602821; (TS23, RNA in situ) PMID:16602821; 1 more
- Akr1a1: (TS22, RNA in situ) PMID:14681479
- Akr1b1: (TS22, RNA in situ) PMID:14681479
- Akr1b8: (TS22, RNA in situ) PMID:14681479
- Akt1 (Akt serine/threonine kinase 1): (TS23, RNA in situ) PMID:16602821; (TS19, RNA in situ) PMID:16602821; 1 more
- Akt2: (TS19, RNA in situ) PMID:16602821; (TS23, RNA in situ) PMID:16602821
- Akt3: (TS23, RNA in situ) PMID:16602821; (TS19, RNA in situ) PMID:16602821
- Alcam: (TS21, immunohistochemistry) PMID:14622185; (TS18, immunohistochemistry) PMID:14622185
- Aldh18a1: (TS22, RNA in situ) PMID:14681479
- Aldh1a2: (TS22, RNA in situ) PMID:14681479
- Aldh1a3: (TS22, RNA in situ) PMID:14681479
- Aldh1l1: (TS17, immunohistochemistry) PMID:17111379; (TS22, RNA in situ) PMID:14681479
- Aldh2: (TS22, RNA in situ) PMID:14681479
- Aldh3a2: (TS22, RNA in situ) PMID:14681479
- Aldh4a1 (aldehyde dehydrogenase 4 family, member A1): (TS22, RNA in situ) PMID:14681479
- Aldh6a1: (TS22, RNA in situ) PMID:14681479; (TS23, RNA in situ) PMID:16602821; 1 more
- Aldh7a1: (TS23, RNA in situ) PMID:16602821; (TS19, RNA in situ) PMID:16602821; 1 more
- Aldoa: (TS22, RNA in situ) PMID:14681479
- Aldoc: (TS23, RNA in situ) PMID:16602821; (TS22, RNA in situ) PMID:17626619; 1 more
- Alg2: (TS22, RNA in situ) PMID:14681479
- Alk: (TS23, RNA in situ) PMID:16602821
- Alkbh8: (TS21, RNA in situ) PMID:16033648
- Alms1 (ALMS1, centrosome and basal body associated): (TS23, RNA in situ) PMID:16602821; (TS19, RNA in situ) PMID:16602821
- Alyref: (TS17, RNA in situ) PMID:20059953; (TS19, RNA in situ) PMID:20059953; 2 more
- Alyref2: (TS21, RNA in situ) PMID:16033648
- Amer1: (TS19, RNA in situ) PMID:20503382
- Amer2: (TS19, RNA in situ) PMID:20503382
- Amer3: (TS19, RNA in situ) PMID:20503382
- Amfr: (TS17, RNA in situ) PMID:18537943
- Amigo1: (TS19, RNA in situ) PMID:16602821; (TS23, RNA in situ) PMID:16602821; 1 more
- Ampd2: (TS22, RNA in situ) PMID:14681479
- Amy1: (TS22, RNA in situ) PMID:14681479
- Anapc11: (TS21, RNA in situ) PMID:15618518
- Angpt2: (TS19, RNA in situ) PMID:16602821; (TS23, RNA in situ) PMID:16602821
- Ank1 (ankyrin 1, erythroid): (TS19, RNA in situ) PMID:16602821; (TS23, RNA in situ) PMID:16602821
- Ank2: (TS19, RNA in situ) PMID:16602821; (TS23, RNA in situ) PMID:16602821
- Ankfy1: (TS27, RNA in situ) PMID:15618518; (TS17, RNA in situ) PMID:15618518; 1 more
- Ankhd1: (TS21, RNA in situ) PMID:16033648
- Ankk1: (TS22, immunohistochemistry) PMID:19853839
- Ankrd10: (TS19, RNA in situ) PMID:20059953
- Ankrd54: (TS19, RNA in situ) PMID:16602821; (TS23, RNA in situ) PMID:16602821
- Ankrd6: (TS28, RNA in situ) PMID:12203740; (TS23, RNA in situ) PMID:12203740
- Anp32a: (TS22, RNA in situ) PMID:14681479
- Anpep: (TS22, RNA in situ) PMID:14681479
- Anxa5: (TS19, RNA in situ) PMID:16602821; (TS23, RNA in situ) PMID:16602821
- Ap2b1: (TS19, RNA in situ) PMID:16602821; (TS22, RNA in situ) PMID:14681479; 1 more
- Ap2m1: (TS22, RNA in situ) PMID:14681479
- Ap3d1 (adaptor-related protein complex 3, delta 1 subunit): (TS19, RNA in situ) PMID:16602821; (TS23, RNA in situ) PMID:16602821
- Apba2: (TS22, RNA in situ) PMID:14681479
- Apbb1: (TS22, RNA in situ) PMID:14681479
- Apc: (TS23, RNA in situ) PMID:16602821; (TS23, RNA in situ) PMID:21267068; 1 more
- Apc2: (TS18, RNA in situ) PMID:15018807
- Aph1a: (TS23, RNA in situ) PMID:16602821; (TS19, RNA in situ) PMID:16602821
- Api5: (TS19, RNA in situ) PMID:16602821; (TS23, RNA in situ) PMID:16602821
- Aplnr (apelin receptor): (TS23, RNA in situ) PMID:16602821; (TS19, RNA in situ) PMID:16602821
- Aplp1: (TS19, RNA in situ) PMID:16602821; (TS23, RNA in situ) PMID:16602821
- Apobec3: (TS22, RNA in situ) PMID:14681479
- Apoc2 (apolipoprotein C2): (TS23, RNA in situ) PMID:16602821; (TS19, RNA in situ) PMID:16602821
- Apod (apolipoprotein D): (TS19, RNA in situ) PMID:16602821; (TS23, RNA in situ) PMID:16602821
- Apoe: (TS22, RNA in situ) PMID:14681479; (TS23, RNA in situ) PMID:16602821; 1 more
- App: (TS17, immunohistochemistry) PMID:8207383; (TS22, RNA in situ) PMID:12466854; 2 more
- Aqp4: (TS23, RNA in situ) PMID:21267068
- Arc: (TS19, RNA in situ) PMID:16602821; (TS23, RNA in situ) PMID:16602821
- Arf3: (TS22, RNA in situ) PMID:14681479
- Arf6: (TS19, RNA in situ) PMID:16602821; (TS23, RNA in situ) PMID:16602821
- Arfgap2: (TS21, RNA in situ) PMID:15618518
- Arfgef3: (TS23, RNA in situ) PMID:16602821; (TS19, RNA in situ) PMID:16602821
- Arg1: (TS23, RNA in situ) PMID:16602821; (TS19, RNA in situ) PMID:16602821
- Arg2: (TS22, RNA in situ) PMID:14681479
- Arhgap11a (Rho GTPase activating protein 11A): (TS22, RNA in situ) PMID:14681479
- Arhgap44: (TS19, RNA in situ) PMID:16602821; (TS23, RNA in situ) PMID:16602821
- Arhgap5: (TS19, RNA in situ) PMID:16602821; (TS23, RNA in situ) PMID:16602821; 1 more
- Arhgef2: (TS18, RNA in situ) PMID:28453519
- Arhgef7: (TS23, RNA in situ) PMID:16602821; (TS19, RNA in situ) PMID:16602821
- Arid1a: (TS21, RNA in situ) PMID:15618518; (TS17, RNA in situ) PMID:21647563; 1 more
- Arid1b: (TS22, RNA in situ) PMID:14681479
- Arid3b: (TS27, RNA in situ) PMID:15618518
- Arid5a: (TS22, RNA in situ) PMID:14681479
- Arl4c: (TS23, RNA in situ) PMID:21267068; (TS23, RNA in situ) PMID:16602821; 1 more
- Arl6ip1 (ADP-ribosylation factor-like 6 interacting protein 1): (TS23, RNA in situ) PMID:16602821; (TS19, RNA in situ) PMID:16602821
- Arnt: (TS17, immunohistochemistry) PMID:8589438; (TS17, RNA in situ) PMID:8589438
- Arnt2: (TS27, RNA in situ) PMID:15618518; (TS21, RNA in situ) PMID:15618518
- Arpc1a: (TS23, RNA in situ) PMID:16602821; (TS19, RNA in situ) PMID:16602821
- Arpc1b: (TS23, RNA in situ) PMID:16602821; (TS19, RNA in situ) PMID:16602821
- Arpp21: (TS23, RNA in situ) PMID:16602821; (TS19, RNA in situ) PMID:16602821
- Art1: (TS22, RNA in situ) PMID:14681479
- Artn: (TS19, RNA in situ) PMID:16602821; (TS23, RNA in situ) PMID:16602821
- Arvcf: (TS19, RNA in situ) PMID:16602821; (TS23, RNA in situ) PMID:16602821
- Arx: (TS22, RNA in situ) PMID:14681479; (TS17, RNA in situ) PMID:9256348
- Arxes1: (TS23, RNA in situ) PMID:21267068
- Asah1: (TS19, RNA in situ) PMID:16602821; (TS23, RNA in situ) PMID:16602821; 1 more
- Asb4: (TS22, RNA in situ) PMID:14681479
- Asb5: (TS23, RNA in situ) PMID:16602821
- Ascc1: (TS27, RNA in situ) PMID:16033648; (TS21, RNA in situ) PMID:16033648
- Ascl1 (achaete-scute family bHLH transcription factor 1): (TS21, RNA in situ) PMID:12217327; (TS21, RNA in situ) PMID:15618518; 12 more
- Ascl2: (TS22, RNA in situ) PMID:14681479
- Asf1b: (TS21, RNA in situ) PMID:15618518
- Ash2l: (TS19, RNA in situ) PMID:20059953; (TS17, RNA in situ) PMID:20059953
- Asic4: (TS23, RNA in situ) PMID:21267068
- Asl: (TS22, RNA in situ) PMID:14681479
- Asns: (TS22, RNA in situ) PMID:14681479
- Aspa: (TS22, RNA in situ) PMID:14681479; (TS23, RNA in situ) PMID:16602821
- Aspm: (TS19, RNA in situ) PMID:16602821; (TS23, RNA in situ) PMID:16602821
- Asrgl1: (TS22, RNA in situ) PMID:14681479
- Ass1: (TS22, RNA in situ) PMID:14681479
- Astn1: (TS19, RNA in situ) PMID:16602821; (TS23, RNA in situ) PMID:16602821
- Astn2: (TS23, RNA in situ) PMID:16602821; (TS28, RNA in situ) PMID:20573900; 1 more
- Atcay: (TS23, RNA in situ) PMID:21267068
- Atf2: (TS27, RNA in situ) PMID:15618518
- Atf4: (TS27, RNA in situ) PMID:15618518
- Atf6b: (TS22, RNA in situ) PMID:14681479; (TS21, RNA in situ) PMID:15618518
- Atf7 (activating transcription factor 7): (TS19, RNA in situ) PMID:16602821; (TS23, RNA in situ) PMID:16602821
- Atg12: (TS23, RNA in situ) PMID:16602821; (TS19, RNA in situ) PMID:16602821
- Atg16l1: (TS19, RNA in situ) PMID:16602821; (TS23, RNA in situ) PMID:16602821
- Atg3: (TS19, RNA in situ) PMID:16602821; (TS23, RNA in situ) PMID:16602821
- Atg4b: (TS19, RNA in situ) PMID:16602821; (TS23, RNA in situ) PMID:16602821
- Atg4c: (TS19, RNA in situ) PMID:16602821; (TS23, RNA in situ) PMID:16602821
- Atg4d: (TS19, RNA in situ) PMID:16602821; (TS23, RNA in situ) PMID:16602821
- Atg5: (TS23, RNA in situ) PMID:16602821; (TS19, RNA in situ) PMID:16602821
- Atg7: (TS19, RNA in situ) PMID:16602821; (TS23, RNA in situ) PMID:16602821
- Atic: (TS19, RNA in situ) PMID:16602821; (TS23, RNA in situ) PMID:16602821
- Atm: (TS22, RNA in situ) PMID:14681479; (TS19, RNA in situ) PMID:16602821
- Atmin: (TS19, RNA in situ) PMID:16602821; (TS23, RNA in situ) PMID:16602821
- Atoh1: (TS25, knock-in reporter) PMID:16202705; (TS19, RNA in situ) PMID:16602821; 20 more
- Atoh7 (atonal bHLH transcription factor 7): (TS21, RNA in situ) PMID:15618518; (TS22, RNA in situ) PMID:14681479
- Atoh8: (TS21, RNA in situ) PMID:15618518
- Atp11a: (TS23, RNA in situ) PMID:16602821; (TS19, RNA in situ) PMID:16602821
- Atp1a1: (TS22, RNA in situ) PMID:14681479; (TS21, RNA in situ) PMID:15618518
- Atp1a2: (TS22, RNA in situ) PMID:14681479; (TS23, RNA in situ) PMID:16602821; 1 more
- Atp1a3: (TS17, RNA in situ) PMID:8203495; (TS22, RNA in situ) PMID:14681479
- Atp1b1: (TS19, RNA in situ) PMID:16602821; (TS23, RNA in situ) PMID:16602821; 2 more
- Atp1b2: (TS22, RNA in situ) PMID:14681479
- Atp2b1: (TS22, RNA in situ) PMID:14681479
- Atp2b2: (TS22, RNA in situ) PMID:14681479
- Atp2b3: (TS22, RNA in situ) PMID:14681479
- Atp5f1a: (TS22, RNA in situ) PMID:14681479
- Atp5f1b: (TS23, RNA in situ) PMID:16602821; (TS22, RNA in situ) PMID:14681479; 1 more
- Atp5if1: (TS23, RNA in situ) PMID:16602821; (TS19, RNA in situ) PMID:16602821
- Atp5mc3: (TS22, RNA in situ) PMID:14681479
- Atp5mf: (TS23, RNA in situ) PMID:16602821; (TS19, RNA in situ) PMID:16602821
- Atp5mg: (TS22, RNA in situ) PMID:14681479
- Atp5pb: (TS22, RNA in situ) PMID:14681479
- Atp5pf: (TS22, RNA in situ) PMID:14681479; (TS22, RNA in situ) PMID:12466854
- Atp5po: (TS22, RNA in situ) PMID:14681479; (TS22, RNA in situ) PMID:12466854
- Atp6ap1: (TS22, RNA in situ) PMID:14681479
- Atp6v0a1: (TS22, RNA in situ) PMID:14681479
- Atp6v0b: (TS22, RNA in situ) PMID:14681479
- Atp6v0c: (TS23, RNA in situ) PMID:16602821; (TS23, RNA in situ) PMID:21267068; 2 more
- Atp6v0e2: (TS22, RNA in situ) PMID:14681479
- Atp6v1a: (TS22, RNA in situ) PMID:14681479
- Atp6v1b2: (TS22, RNA in situ) PMID:14681479
- Atp6v1c1: (TS22, RNA in situ) PMID:14681479
- Atp6v1d: (TS22, RNA in situ) PMID:14681479
- Atp6v1e1: (TS22, RNA in situ) PMID:14681479
- Atp6v1f: (TS22, RNA in situ) PMID:14681479
- Atp6v1g1: (TS22, RNA in situ) PMID:14681479
- Atp6v1g2: (TS22, RNA in situ) PMID:14681479
- Atp6v1h: (TS22, RNA in situ) PMID:14681479
- Atp7b (ATPase, copper transporting, beta polypeptide): (TS22, RNA in situ) PMID:14681479
- Atp8a1: (TS22, RNA in situ) PMID:14681479
- Atp9a: (TS23, RNA in situ) PMID:16602821; (TS19, RNA in situ) PMID:16602821
- Atr: (TS23, RNA in situ) PMID:16602821; (TS19, RNA in situ) PMID:16602821
- Atrx: (TS19, RNA in situ) PMID:21672208; (TS20, RNA in situ) PMID:21672208; 1 more
- Atxn1: (TS21, RNA in situ) PMID:15618518
- Atxn10: (TS19, RNA in situ) PMID:16602821; (TS23, RNA in situ) PMID:16602821
- Aup1 (ancient ubiquitous protein 1): (TS19, RNA in situ) PMID:16602821; (TS23, RNA in situ) PMID:16602821
- Aurkaip1: (TS22, RNA in situ) PMID:14681479
- Auts2: (TS22, RNA in situ) PMID:14681479
- Avp (arginine vasopressin): (TS22, RNA in situ) PMID:14681479
- Avpr1a (arginine vasopressin receptor 1A): (TS23, RNA in situ) PMID:16602821; (TS19, RNA in situ) PMID:16602821
- Avpr1b (arginine vasopressin receptor 1B): (TS23, RNA in situ) PMID:16602821
- Avpr2 (arginine vasopressin receptor 2): (TS23, RNA in situ) PMID:16602821; (TS19, RNA in situ) PMID:16602821
- Axin2 (axin 2): (TS17, RNA in situ) PMID:23606270
- Axl: (TS19, RNA in situ) PMID:16602821; (TS23, RNA in situ) PMID:16602821
- Azi2 (5-azacytidine induced gene 2): (TS23, RNA in situ) PMID:16602821; (TS19, RNA in situ) PMID:16602821
- B130002B16Rik: (TS19, RNA in situ) PMID:23515577
- B3galnt1: (TS22, RNA in situ) PMID:14681479
- B3galt1: (TS22, RNA in situ) PMID:14681479
- B3galt2: (TS22, RNA in situ) PMID:14681479
- B3gat1: (TS22, RNA in situ) PMID:14681479
- B3gnt2: (TS22, RNA in situ) PMID:14681479
- B4galnt1: (TS23, RNA in situ) PMID:21267068; (TS22, RNA in situ) PMID:14681479
- B4galt3: (TS22, RNA in situ) PMID:14681479
- B4galt6: (TS22, RNA in situ) PMID:14681479
- B4gat1: (TS22, RNA in situ) PMID:14681479
- Babam2: (TS19, RNA in situ) PMID:16602821; (TS23, RNA in situ) PMID:16602821
- Bace2: (TS22, RNA in situ) PMID:12466854; (TS22, RNA in situ) PMID:14681479
- Bach1: (TS22, RNA in situ) PMID:14681479; (TS21, RNA in situ) PMID:15618518
- Bahcc1: (TS19, RNA in situ) PMID:16602821; (TS23, RNA in situ) PMID:16602821
- Baiap2: (TS23, RNA in situ) PMID:16602821; (TS19, RNA in situ) PMID:16602821
- Bambi: (TS22, RNA in situ) PMID:14681479
- Barhl1: (TS19, RNA in situ) PMID:20059953; (TS19, RNA in situ) PMID:15044550; 14 more
- Barhl2: (TS17, RNA in situ) PMID:15788459; (TS22, RNA in situ) PMID:14998930; 2 more
- Barx1: (TS27, RNA in situ) PMID:15618518
- Barx2: (TS20, RNA in situ) PMID:9122247
- Basp1: (TS19, RNA in situ) PMID:20059953; (TS17, RNA in situ) PMID:20059953
- Bax: (TS23, RNA in situ) PMID:16602821; (TS19, RNA in situ) PMID:16602821
- Baz1b: (TS23, RNA in situ) PMID:16602821; (TS21, RNA in situ) PMID:15618518
- Baz2a: (TS19, RNA in situ) PMID:16602821; (TS21, RNA in situ) PMID:15618518; 3 more
- Baz2b: (TS21, RNA in situ) PMID:15618518
- Bbc3 (BCL2 binding component 3): (TS19, RNA in situ) PMID:16602821
- Bbs1: (TS19, RNA in situ) PMID:16602821; (TS23, RNA in situ) PMID:16602821
- Bbs2: (TS23, RNA in situ) PMID:16602821; (TS19, RNA in situ) PMID:16602821
- Bbs4: (TS23, RNA in situ) PMID:16602821
- Bbs7: (TS19, RNA in situ) PMID:16602821; (TS23, RNA in situ) PMID:16602821
- Bbx: (TS21, RNA in situ) PMID:15618518; (TS27, RNA in situ) PMID:15618518
- BC005537: (TS23, RNA in situ) PMID:16602821; (TS19, RNA in situ) PMID:16602821
- BC006965: (TS23, RNA in situ) PMID:16602821
- BC031181: (TS19, RNA in situ) PMID:16602821; (TS23, RNA in situ) PMID:16602821
- Bcan: (TS22, RNA in situ) PMID:14681479
- Bcas2: (TS19, RNA in situ) PMID:16602821; (TS23, RNA in situ) PMID:16602821
- Bcat1: (TS20, RNA in situ) PMID:17150414; (TS22, RNA in situ) PMID:14681479
- Bcat2 (branched chain aminotransferase 2, mitochondrial): (TS22, RNA in situ) PMID:14681479
- Bche: (TS22, RNA in situ) PMID:14681479
- Bckdhb: (TS22, RNA in situ) PMID:14681479
- Bcl10: (TS23, RNA in situ) PMID:16602821; (TS19, RNA in situ) PMID:16602821
- Bcl11a: (TS20, knock-in reporter) PMID:27453576; (TS18, RNA in situ) PMID:15618518; 4 more
- Bcl11b: (TS21, RNA in situ) PMID:15618518; (TS19, RNA in situ) PMID:16602821; 2 more
- Bcl2: (TS20, immunohistochemistry) PMID:8030757
- Bcl2l2: (TS23, RNA in situ) PMID:16602821; (TS19, RNA in situ) PMID:16602821
- Bcl6: (TS19, RNA in situ) PMID:16602821; (TS23, RNA in situ) PMID:16602821
- Bclaf1 (BCL2-associated transcription factor 1): (TS19, RNA in situ) PMID:16602821; (TS23, RNA in situ) PMID:16602821
- Bclaf3 (Bclaf1 and Thrap3 family member 3): (TS19, RNA in situ) PMID:16602821; (TS23, RNA in situ) PMID:16602821
- Bco1: (TS22, RNA in situ) PMID:14681479
- Bdh1: (TS22, RNA in situ) PMID:14681479
- Bdkrb2: (TS19, RNA in situ) PMID:23132855; (TS20, RNA in situ) PMID:23132855
- Bdnf: (TS23, RNA in situ) PMID:16602821; (TS19, RNA in situ) PMID:16602821; 1 more
- Bdp1: (TS22, RNA in situ) PMID:14681479
- Becn1: (TS23, RNA in situ) PMID:16602821
- Betalinc1: (TS23, RT-PCR) PMID:26944677
- Bhlhe22: (TS22, RNA in situ) PMID:14681479; (TS27, RNA in situ) PMID:15618518; 3 more
- Bicc1: (TS21, RNA in situ) PMID:16033648; (TS23, RNA in situ) PMID:16602821; 2 more
- Bicd2: (TS19, RNA in situ) PMID:16602821; (TS23, RNA in situ) PMID:16602821
- Bicral: (TS22, RNA in situ) PMID:14681479
- Bin1: (TS23, RNA in situ) PMID:16602821; (TS19, RNA in situ) PMID:16602821; 1 more
- Birc5: (TS22, RNA in situ) PMID:14681479
- Bkgd: (TS23, RNA in situ) PMID:21267068
- Blk: (TS23, RNA in situ) PMID:16602821
- Bmal1: (TS27, RNA in situ) PMID:15618518; (TS21, RNA in situ) PMID:15618518
- Bmi1: (TS22, RNA in situ) PMID:14681479; (TS23, RNA in situ) PMID:16602821; 1 more
- Bmp1: (TS23, RNA in situ) PMID:16602821; (TS19, RNA in situ) PMID:16602821; 1 more
- Bmp15: (TS23, RNA in situ) PMID:16602821
- Bmp2: (TS17, RNA in situ) PMID:19393343
- Bmp3: (TS23, RNA in situ) PMID:16602821
- Bmp4: (TS19, RNA in situ) PMID:16602821; (TS17, RNA in situ) PMID:9187146; 3 more
- Bmp5: (TS19, RNA in situ) PMID:16602821
- Bmp6: (TS17, RNA in situ) PMID:9187146; (TS19, RNA in situ) PMID:16602821; 1 more
- Bmp7: (TS17, RNA in situ) PMID:19393343; (TS17, RNA in situ) PMID:9187146; 2 more
- Bmpr1a: (TS22, RNA in situ) PMID:14681479; (TS23, RNA in situ) PMID:16602821; 2 more
- Bmpr1b: (TS19, RNA in situ) PMID:16602821; (TS23, RNA in situ) PMID:16602821; 1 more
- Bmpr2: (TS23, RNA in situ) PMID:16602821; (TS19, RNA in situ) PMID:16602821; 1 more
- Bmx: (TS23, RNA in situ) PMID:16602821; (TS19, RNA in situ) PMID:16602821
- Bmyc (brain expressed myelocytomatosis oncogene): (TS23, RNA in situ) PMID:16602821; (TS19, RNA in situ) PMID:16602821
- Bnip3: (TS23, RNA in situ) PMID:16602821; (TS19, RNA in situ) PMID:16602821
- Bnip3l: (TS19, RNA in situ) PMID:16602821; (TS23, RNA in situ) PMID:16602821; 1 more
- Boc: (TS21, RNA in situ) PMID:11891987; (TS23, RNA in situ) PMID:11891987; 7 more
- Bok: (TS23, RNA in situ) PMID:16602821; (TS19, RNA in situ) PMID:16602821
- Boll: (TS27, RNA in situ) PMID:16033648; (TS21, RNA in situ) PMID:16033648
- Bpifa2: (TS23, RNA in situ) PMID:16602821; (TS19, RNA in situ) PMID:16602821
- Bptf: (TS19, RNA in situ) PMID:16602821; (TS23, RNA in situ) PMID:16602821
- Brap: (TS23, RNA in situ) PMID:16602821; (TS19, RNA in situ) PMID:16602821; 1 more
- Brd2: (TS21, RNA in situ) PMID:15618518; (TS27, RNA in situ) PMID:15618518; 2 more
- Brd3: (TS27, RNA in situ) PMID:15618518
- Brd4: (TS27, RNA in situ) PMID:15618518; (TS21, RNA in situ) PMID:15618518
- Brd7: (TS19, RNA in situ) PMID:16602821; (TS21, RNA in situ) PMID:15618518; 1 more
- Brdt: (TS23, RNA in situ) PMID:16602821; (TS19, RNA in situ) PMID:16602821

Structure: hindbrain
Identifier: EMAPA:16916
Parent terms: part of brain
Child terms with annotated genes: 4th ventricle (222); metencephalon (6136); myelencephalon (225); medulla oblongata (2893); hindbrain meninges (158); 4th ventricle choroid plexus (333); rhombomere (214); hindbrain roof plate (37); hindbrain roof (21); hindbrain lateral wall (6097); hindbrain floor plate (59); hindbrain vascular element (4); pontomedullary hindbrain (1)
